Organism: Mus musculus
Source: MSigDB 2026.2.Mm, Mammalian Phenotype Ontology

Members (9):
Gsc, Zeb1, Ccn3, Comp, Phex, Fign, Ank, Idua, Hoxc10

Gene set: MP_ABNORMAL_PELVIC_GIRDLE_JOINT_MORPHOLOGY
any structural anomaly of any synovial joint that is part of a pelvic girdle region
Exact source: MP:0030819
